# CSNK1G1 (casein kinase 1 gamma 1)

Organism: Homo sapiens
Source: KEA3, prePPI library
Content: binding partners predicted by PrePPI

Interacting proteins (339):
AAK1, ABI1, ABL1, ABL2, ACVR1, ACVR1C, ACVR2A, ACVR2B, AKT1, AKT2, ALK, AMER1, AMMECR1, APC, APP, ATM, ATXN1, AURKA, AURKB, BCL9, BCR, BMPR2, BRAF, BRSK1, BRSK2,
BTK, BTRC, BUB1B, CAMK2A, CAMK2D, CAMK2G, CAMKK1, CAMKK2, CAMKV, CCNB1, CCND1, CCND3, CCNF, CCNY, CDC42BPA, CDC42BPB, CDK1, CDK11A, CDK12, CDK13, CDK14, CDK16, CDK17, CDK2, CDK3,
CDK4, CDK5R1, CDK5R2, CDK6, CDK9, CDKL2, CDKL4, CEP76, CHEK1, CHEK2, CHUK, CILK1, CIT, CLK1, CREB1, CSK, CSNK1A1, CSNK1A1L, CSNK1D, CSNK1E, CSNK1G1, CSNK1G2, CSNK1G3, CSNK2A1, CSNK2A2,
CSNK2A3, CSNK2B, CTBP1, CTNNB1, CTR9, CYLD, DAPK3, DCLK1, DCLK2, DIPK1A, DIPK1B, DVL1, DVL2, DYRK1A, DYRK1B, EGFR, EIF2AK2, EIF2AK4, ELAVL1, EP300, EPHA10, EPHA4, EPHB1, EPHB2, ERBB2,
ERBB3, ERN1, ERN2, EZR, FAM219A, FBXW11, FER, FGFR1, FGFR2, FOXO1, FRS2, FYN, GCH1, GRB10, GRB2, GRK1, GRK2, GRK4, GRK5, GSK3A, GSK3B, HIPK3, HIPK4, HNRNPA2B1, HSPA4,
HUNK, IGF1R, IKBKB, IKZF1, ILK, INVS, IRAK1, IRAK4, IRS4, ITK, JAK1, JAK2, JAK3, KALRN, KREMEN1, KRTAP10-7, KSR1, LATS1, LATS2, LDB1, LIMK1, LRRK1, LRRK2, LYN, MADD,
MAK, MAP2K1, MAP2K3, MAP2K4, MAP2K5, MAP2K6, MAP2K7, MAP3K1, MAP3K10, MAP3K14, MAP3K19, MAP3K2, MAP3K20, MAP3K3, MAP3K4, MAP3K5, MAP3K7, MAP3K8, MAP4K1, MAP4K3, MAP4K5, MAPK1, MAPK11, MAPK14, MAPK3,
MAPK4, MAPK6, MAPK8, MAPK9, MAPKAPK5, MARK2, MARK3, MAST1, MAST2, MAST3, MAST4, MASTL, MATK, MCC, MELK, MKNK2, MKRN1, MLKL, MOS, MSN, MUSK, MYLK3, MYO3B, NCK2, NEK10,
NEK2, NEK3, NEK4, NEK5, NEK7, NEK9, NIM1K, NLK, NPR1, OXSR1, PAK1, PAK2, PAK3, PAK4, PDGFRA, PDGFRB, PDIK1L, PDPK1, PDPK2P, PHKG2, PIAS4, PIM3, PKMYT1, PKN2, PKN3,
PLK1, PLK2, PLK4, PNCK, PPM1A, PPP1R12A, PPP1R14A, PPP2CA, PPP2R1A, PRKAA1, PRKAA2, PRKACA, PRKACB, PRKACG, PRKAR1B, PRKCA, PRKCB, PRKCD, PRKCE, PRKCG, PRKCH, PRKCI, PRKCQ, PRKCZ, PRKD1,
PRKD3, PRKG2, PRKY, PRP4K, PSKH1, PSKH2, PTEN, PTK2B, PTPN11, PXK, PYGO2, RAF1, RB1, RBL1, RBL2, RELA, RET, RIOK3, RIPK1, RIPK2, ROCK1, RPS6KA1, RPS6KA2, RPS6KA3, RPS6KA4,
RPS6KA5, RPS6KA6, RPS6KB1, RUNDC3B, RYK, SCYL1, SCYL2, SCYL3, SFN, SGK3, SHC1, SIX1, SMAD2, SMAD3, SOCS1, SOCS3, SOX2, SRC, SRPK1, SRPK2, STAT1, STAT3, STK11, STK24, STK25,
STK26, STK3, STK32B, STK32C, STK38, STK39, STK4, STRN, SYK, TAOK1, TAOK3, TBL1X, TEC, TGFBR1, TGFBR2, TLE1, TLK1, TMEM185A, TNIK, TNK2, TP53RK, TRAF6, TRIB3, TRIM28, TTBK1,
TTBK2, ULK2, VRK1, VRK2, VRK3, WDCP, WEE1, WWOX, YES1, YWHAB, YWHAE, YWHAG, YWHAQ, YWHAZ
